Organism: Mus musculus
Source: Alliance of Genome Resources curated wild-type expression
Aspect: anatomical structure

Genes expressed here (6):
- Cd248 (CD248 antigen, endosialin): (TS28, immunohistochemistry) PMID:17628549
- Adgre1 (adhesion G protein-coupled receptor E1): (TS28, immunohistochemistry) PMID:9560474; (TS27, immunohistochemistry) PMID:9560474
- Psap (prosaposin): (TS28, RNA in situ) PMID:7992842
- Mrc1 (mannose receptor, C type 1): (TS27, immunohistochemistry) PMID:9560474; (TS28, immunohistochemistry) PMID:9560474
- Abcf1 (ATP-binding cassette, sub-family F member 1): (TS28, knock-in reporter) PMID:28542262
- Arf6 (ARF GTPase 6): (TS28, RNA in situ) PMID:21069828

Structure: lymph node medulla
Identifier: EMAPA:35529
Parent terms: part of lymph node
